# mitotic spindle polar microtubule

Organism: Candida albicans SC5314
Source: Gene Ontology annotations
Aspect: cellular component
Evidence codes: IBA biological aspect of ancestor; IEA electronic annotation

Any of the mitotic spindle microtubules that come from each pole and overlap at the spindle midzone.

Genes annotated directly (2):
- KAR3 (Kar3p): located in, IEA
- DAM1 (Dam1p): is active in, IBA

Identifier: GO:1990537
Parent terms: is a polar microtubule; is a mitotic spindle microtubule
